Set: Retinoic acid
Species: Homo sapiens
Database: Harmonizome dataset MW Enzyme Metabolite Associations
Link: https://www.kegg.jp/entry/C00777
Set type: metabolite
Association: protein-metabolite associations from low-throughput or high-throughput metabolomics studies
Measurement: association by data aggregation

Genes (35):
- ALDH1A1 (aldehyde dehydrogenase 1 family member A1)
- ALDH1A2 (aldehyde dehydrogenase 1 family member A2)
- ALDH1A3 (aldehyde dehydrogenase 1 family member A3)
- AOX1 (aldehyde oxidase 1)
- CYP1A1 (cytochrome P450 family 1 subfamily A member 1)
- CYP1A2 (cytochrome P450 family 1 subfamily A member 2)
- CYP26A1 (cytochrome P450 family 26 subfamily A member 1)
- CYP26B1 (cytochrome P450 family 26 subfamily B member 1)
- CYP26C1 (cytochrome P450 family 26 subfamily C member 1)
- CYP2A6 (cytochrome P450 family 2 subfamily A member 6)
- CYP2A7 (cytochrome P450 family 2 subfamily A member 7)
- CYP2B6 (cytochrome P450 family 2 subfamily B member 6)
- CYP2C18 (cytochrome P450 family 2 subfamily C member 18)
- CYP2C8 (cytochrome P450 family 2 subfamily C member 8)
- CYP2C9 (cytochrome P450 family 2 subfamily C member 9)
- CYP2S1 (cytochrome P450 family 2 subfamily S member 1)
- CYP2W1 (cytochrome P450 family 2 subfamily W member 1)
- CYP3A4 (cytochrome P450 family 3 subfamily A member 4)
- CYP3A5 (cytochrome P450 family 3 subfamily A member 5)
- CYP3A7 (cytochrome P450 family 3 subfamily A member 7)
- CYP3A7-CYP3A51P (CYP3A7-CYP3A51P readthrough)
- UGT1A10 (UDP glucuronosyltransferase family 1 member A10)
- UGT1A4 (UDP glucuronosyltransferase family 1 member A4)
- UGT1A6 (UDP glucuronosyltransferase family 1 member A6)
- UGT1A7 (UDP glucuronosyltransferase family 1 member A7)
- UGT1A8 (UDP glucuronosyltransferase family 1 member A8)
- UGT1A9 (UDP glucuronosyltransferase family 1 member A9)
- UGT2A1 (UDP glucuronosyltransferase family 2 member A1 complex locus)
- UGT2A2 (UDP glucuronosyltransferase family 2 member A2)
- UGT2B10 (UDP glucuronosyltransferase family 2 member B10)
- UGT2B15 (UDP glucuronosyltransferase family 2 member B15)
- UGT2B17 (UDP glucuronosyltransferase family 2 member B17)
- UGT2B28 (UDP glucuronosyltransferase family 2 member B28)
- UGT2B4 (UDP glucuronosyltransferase family 2 member B4)
- UGT2B7 (UDP glucuronosyltransferase family 2 member B7)
